Compound: RO4493944-000
Species: Homo sapiens
Database: Probes & Drugs

Targets (11):
- CDC7 (cell division cycle 7): biochemical pActivity 8.5
- CLK1 (CDC like kinase 1): inhibitor; biochemical pActivity 6.34
- CLK4 (CDC like kinase 4): inhibitor; biochemical pActivity 6.14
- CSNK1A1 (casein kinase 1 alpha 1): inhibitor; biochemical pActivity 6.04
- CSNK1D (casein kinase 1 delta): inhibitor; biochemical pActivity 6.02
- CSNK1E (casein kinase 1 epsilon): inhibitor; biochemical pActivity 5.92
- DBF4 (DBF4-CDC7 kinase regulatory subunit): biochemical pActivity 8.5
- ILK (integrin linked kinase): inhibitor; biochemical pActivity 5.74
- NQO1 (NAD(P)H quinone dehydrogenase 1): inhibitor; biochemical pActivity 5.83
- RIOK2 (RIO kinase 2): inhibitor; biochemical pActivity 5.92
- TP53RK (TP53 regulating kinase): inhibitor; biochemical pActivity 5.66
